CARBIMAZOLE
Homo sapiens, DGIdb

Targets (6):
- CYP2C9 (cytochrome P450 family 2 subfamily C member 9): DTC
- TPO (thyroid peroxidase): inhibitor; ChEMBL, TEND, TTD, TdgClinicalTrial
- HLA-B (major histocompatibility complex, class I, B): PharmGKB
- CYP2C19 (cytochrome P450 family 2 subfamily C member 19): DTC
- HLA-DRB1 (major histocompatibility complex, class II, DR beta 1): PharmGKB
- CYP1A2 (cytochrome P450 family 1 subfamily A member 2): DTC
